Organism: Homo sapiens
Source: ChEA3 tissue library, lung
Content: genes co-expressed with the factor in samples of this tissue

Co-expressed genes (300):
SSPOP, DNM1P51, CCDC144A, SMAD2, BX004987.1, SPDYE16, WDPCP, SHISA9, SNX18P3, FTO, SMG1P7, ALOX12P2, SHPRH, ANKRD20A5P, FAM241A, ATP9B, MORC4, FRK, NOPCHAP1, NUTM2D, ZNF280D, SFXN5, ANKRD18B, ZNF19, ATXN3,
FSIP2, KPNA5, ZNF442, ACSF3, ZNF780A, NEDD4, OPHN1, C2CD3, POLR2J3, TTC34, EFCAB3, ERVW-1, RPAP2, TMEM45A, AC007040.11, PKD1L2, HELB, DNHD1, ERVFRD-1, CFAP54, SPATA6L, ORC4, CYSLTR1, AGO3, SULT1B1,
A1BG, ADAM32, ORC6, INO80C, ZNF37BP, DDHD1, YAF2, HERC2P4, ZNF891, BMS1P1, MDM4, BLOC1S6, KYNU, LCLAT1, RP11-619A10.1, LINC02210, FAM47E, NRDE2, ANKRD20A3P, PGBD2, SYNE2, DPY19L2P2, RAD51D, CCDC144BP, GRIN2B,
CHP2, CYP3A5, TMEM212, SPATA31G1, SCAND2P, SLC35E3, ODF2L, PCDHA4, ACOT11, MIPOL1, MPV17L, FAM228B, POLR1HASP, TEX35, C4orf36, CSPG4P12, REV3L, RP11-9J18.1, CLN5, CATSPER2, METTL21A, SCART1, POTEC, CFAP69, EPB41L4A,
AOPEP, ALG11, CPN2, EYS, INTU, PATE4, TBC1D32, ZNF670-ZNF695, C15orf40, NXNL2, TBCK, RP11-453N18.1, HERC2P3, GSTO2, NTRK3, CYB5R4, CCDC125, ZNF562, RP11-307A17.2, CECR7, PARP15, ARHGEF9, RP11-308D16.2, B4GALNT2, MBD5,
MYORG, IGFL4, HEMK1, ACSM2A, SBF2, CFAP92, NPFFR1, HERC2P9, CHRM5, RDH16, CCDC169, GOLGA8J, RPS6KA5, ASPA, ASB3, ZNF471, KIAA1328, GSG1, ANKRD20A8P, KCNB1, GTF2IP20, DYNAP, UTS2B, SFT2D2, TIGD1,
C4BPB, TEX9, TCEANC2, RP11-646I6.3, ZC3H11D, ZNF445, PDZD9, ADAMTSL3, NFX1, GPR179, NPIPB9, CRYBB2P1, CCDC30, ZNF483, CACNG8, AL023806.1, FBXL20, TECRL, TBC1D8B, WTIP, GADL1, MTRFR, SLC22A25, TMEM182, SLC60A2,
ZNF519, LRRC37A2, CAPS2, CCDC122, CYB5R5, SLCO1C1, RP11-15J10.8, AC073333.1, HTN1, REDIC1, MMS22L, MYLK3, RP11-381O7.3, RP11-98J23.1, BCAS3, RP11-74M13.4, ABCC13, UNC80, ZBTB25, ZNF493, SLC38A9, TRIM73, ZNF480, TTC7B, TCAF2,
VPS13B, PPIP5K2, KCNC4, RP11-484L7.2, TRPM7, ZNF506, PDE6A, ABCC9, LINC02898, HTRA4, FAM135B, AC004813.1, ZKSCAN3, L2HGDH, LPIN1, CEP43, RP11-1023L17.2, WDR97, ABCA9, MTO1, ZSCAN30, SLC14A2, NIBAN3, HERC2P5, HERC2P8,
CICP27, RP11-274J7.3, SKINT1L, RP11-192H23.4, RP11-10O17.1, LRIG2, CES3, AKR1B15, FAM120C, AP002962.1, AC156455.2, AC008072.1, ASTN2, RP11-226E21.4, KATNAL2, SZT2, CYP46A1, RGPD5, ADH4, MTCO1P1, FAM221A, INTS6, ZNF621, KIR3DX1, APOL4,
ELOA3P, EPPIN, CA5B, HLA-L, CACNB4, NPIPB4, ZNF793, FBXO48, USP32P1, ICE2, EFCAB6, RASEF, DELEC1, TBC1D29P, DMAC2L, RP11-402K9.1, FGF13, CCDC83, ARIH1, ZNF169, RGMA, XKR9, REL, DCHS2, GABRA4,
STRC, ANKLE1, RP11-726G1.1, RP11-47I22.4, AL136097.1, SLC25A45, FAM153B, AC008132.13, SMG1, RP11-536C10.3, CDH8, ZNF26, SRGAP1, RP5-1063M23.3, MED9, LDHAL6CP, STK33, PUS7L, TYW5, VPS53, USH2A, COL20A1, SHC4, DIP2C-AS1, OR4A14P

Transcription factor: ESR2 (estrogen receptor 2)
